Organism: Mus musculus
Source: Mouse Genome Informatics, Mammalian Phenotype annotations of single-gene genotypes

Genes whose perturbation gives this phenotype (3):
- Insm1 (insulinoma-associated 1): Insm1<tm1Cbm>/Insm1<tm1Cbm> PMID:16951258
- Pdpk1 (3-phosphoinositide dependent protein kinase 1): Pdpk1<tm1Dral>/Pdpk1<tm1Dral> PMID:18347057
- Pdx1 (pancreatic and duodenal homeobox 1): Pdx1<tm1.1Stof>/Pdx1<tm1.1Stof> PMID:19487809

Phenotype: pancreatic islet hypoplasia
decrease in the number of normal cells in normal arrangement in the pancreatic islets, typically resulting in decreased size
Identifier: MP:0009169
Synonyms: hypoplastic pancreatic islets
Parent terms: is a small pancreatic islets
